# regulation of cell migration (GO:0030334)

Organism: Caenorhabditis elegans
Source: WormEnrichr library GO Biological Process GeneRIF Predicted zscore
Set type: genes predicted for the term from their co-expression with genes already linked to it

Genes (200):
unc-40, magi-1, F44F1.6, lam-1, hbl-1, toca-1, swan-1, let-526, clec-78, myrf-2, nlr-1, bet-2, ajm-1, igcm-3, dex-1, daf-1, pat-3, ztf-6, eor-2, sop-2, dlg-1, mep-1, tam-1, ddr-2, grdn-1,
epg-7, git-1, plx-2, tol-1, syd-2, cdh-4, alg-2, sdc-1, Y75B8A.6, madd-2, sea-2, swsn-4, dgn-1, kpc-1, cbp-1, lam-2, Y39G10AR.11, ptrn-1, lin-66, T04F8.9, hst-3.2, C46C2.2, dcp-66, C01G6.3, Y43F8C.3,
ced-11, F08G2.7, sec-16A.2, dot-1.1, spat-3, syg-1, ldb-1, F47G4.4, baz-2, ebax-1, chd-7, sup-26, set-19, nono-1, lrch-1, gei-8, gck-4, elks-1, sli-1, afd-1, F31A3.5, sor-1, unc-70, dpy-22, hrpr-1,
citk-1, lin-12, mtm-3, unc-44, crb-1, coh-1, spc-1, dip-2, nrde-3, cdc-25.2, dnj-27, F46H5.4, pbrm-1, apa-2, sma-9, let-413, F33H2.3, hsp-3, gei-4, F16B12.6, ncam-1, B0353.1, pkn-1, pqn-65, vab-15,
chdp-1, ver-3, vav-1, sup-37, sax-3, F53B3.5, chd-3, C17E4.20, C06B8.7, abl-1, pop-1, cfz-2, dpy-21, hmr-1, cht-1, lam-3, sdc-3, ptp-3, T26C12.3, mab-20, mig-10, din-1, R09E10.5, taf-3, ttyh-1,
epi-1, syg-2, lrp-2, pqn-41, C52B9.8, gogo-1, aat-3, W03G11.4, gid-7, Y43F8B.7, cdh-3, K11G12.6, rig-1, jac-1, unc-51, unc-33, fmi-1, ten-1, tln-1, T09B4.5, mtm-5, fmil-1, atg-2, efn-4, amx-1,
scd-1, unc-5, C35E7.5, src-1, sma-1, pqn-15, cls-3, miz-1, W03B1.1, ddr-1, dpy-27, sid-3, mbk-1, B0228.6, mec-8, unc-84, cnt-2, mig-38, arrd-4, epg-2, ZK1053.4, Y64G10A.7, cdh-1, nsy-1, zoo-1,
set-16, lrk-1, unc-34, dys-1, unc-73, lron-11, nurf-1, zag-1, rpi-2, K09F5.6, vab-1, gpb-1, pqn-39, toe-4, egl-46, hlh-2, rga-9, sdn-1, egl-27, igcm-2, sam-10, daf-3, inx-3, F54C8.6, bltp-3B
